# Chd4

Organism: Mus musculus
Source: miEAA, TransmiR Transcription factors precursor

microRNAs (284):
mmu-mir-8115, mmu-mir-6930, mmu-mir-1192, mmu-mir-1956, mmu-mir-19a, mmu-mir-6960, mmu-mir-24-1, mmu-mir-5618, mmu-mir-677, mmu-mir-6957, mmu-mir-449b, mmu-mir-6962, mmu-mir-6898, mmu-mir-5615-1, mmu-mir-101b, mmu-mir-326, mmu-mir-3060, mmu-mir-6400, mmu-mir-6961, mmu-mir-3082, mmu-mir-6936, mmu-mir-7082, mmu-mir-7065, mmu-mir-6967-2, mmu-mir-7663,
mmu-mir-3062, mmu-mir-1964, mmu-mir-5104b, mmu-mir-7671, mmu-mir-6927, mmu-mir-706, mmu-mir-7051, mmu-mir-7237, mmu-mir-6984, mmu-mir-1970c, mmu-mir-20a, mmu-mir-7016, mmu-mir-7655, mmu-mir-1950, mmu-mir-6920, mmu-mir-697, mmu-mir-93, mmu-mir-6942, mmu-mir-12180, mmu-mir-7057, mmu-mir-151, mmu-mir-5620, mmu-mir-7675, mmu-mir-5098, mmu-mir-1936,
mmu-mir-7028, mmu-mir-25, mmu-mir-6904, mmu-mir-92a-1, mmu-mir-3572, mmu-mir-5624, mmu-mir-6997, mmu-mir-17, mmu-mir-3057, mmu-mir-5627, mmu-mir-449a, mmu-mir-425, mmu-mir-7034, mmu-mir-3535, mmu-mir-12193, mmu-mir-7026, mmu-mir-18a, mmu-mir-6546, mmu-mir-340, mmu-mir-3066, mmu-mir-186, mmu-mir-6999, mmu-mir-146b, mmu-mir-8093, mmu-mir-1938,
mmu-mir-6965, mmu-mir-7089, mmu-mir-7013, mmu-mir-3098, mmu-mir-12185, mmu-mir-12192, mmu-mir-449c, mmu-mir-6964, mmu-mir-12188, mmu-mir-6908, mmu-mir-7647, mmu-mir-5621, mmu-mir-872, mmu-mir-8099-1, mmu-mir-5619, mmu-mir-6911, mmu-mir-103-1, mmu-mir-6516, mmu-mir-3618, mmu-mir-148b, mmu-mir-6371, mmu-mir-1930, mmu-mir-3076, mmu-mir-5125, mmu-mir-7021,
mmu-mir-3968, mmu-mir-6407, mmu-mir-1945, mmu-mir-6931, mmu-mir-7052, mmu-mir-12187, mmu-mir-6952, mmu-mir-6916, mmu-mir-1929, mmu-mir-6939, mmu-mir-8108, mmu-mir-7071, mmu-mir-3100, mmu-mir-19b-1, mmu-mir-1958, mmu-mir-8101, mmu-mir-8105, mmu-mir-7079, mmu-mir-3474, mmu-mir-5134, mmu-mir-687, mmu-mir-6956, mmu-mir-1898, mmu-mir-23b, mmu-mir-7670,
mmu-mir-7682, mmu-mir-7116, mmu-mir-3068, mmu-mir-877, mmu-mir-2137, mmu-mir-3101, mmu-mir-6948, mmu-mir-7661, mmu-mir-744, mmu-mir-3092, mmu-mir-3094, mmu-mir-7212, mmu-mir-7658, mmu-mir-7019, mmu-mir-3971, mmu-mir-6951, mmu-mir-8120, mmu-mir-6541, mmu-mir-30e, mmu-mir-3473e, mmu-mir-1960, mmu-mir-709, mmu-mir-6994, mmu-mir-7029, mmu-mir-423,
mmu-mir-688, mmu-mir-7090, mmu-mir-6899, mmu-mir-5120, mmu-mir-6938, mmu-mir-8092, mmu-mir-7008, mmu-mir-12197, mmu-mir-761, mmu-mir-195a, mmu-mir-760, mmu-mir-6921, mmu-mir-6769b, mmu-mir-101c, mmu-mir-5121, mmu-mir-106b, mmu-mir-7073, mmu-mir-207, mmu-mir-8118, mmu-mir-7024, mmu-mir-3569, mmu-mir-3097, mmu-mir-6928, mmu-mir-574, mmu-mir-8106,
mmu-mir-7022, mmu-mir-7115, mmu-mir-26b, mmu-mir-7023, mmu-mir-3473g, mmu-mir-7687, mmu-mir-1951, mmu-mir-6967-1, mmu-mir-7042, mmu-mir-12201, mmu-mir-686, mmu-mir-7578, mmu-mir-30c-1, mmu-mir-7033, mmu-mir-29c, mmu-mir-7020, mmu-mir-29b-2, mmu-mir-1927, mmu-mir-497a, mmu-mir-6399, mmu-mir-6995, mmu-mir-7054, mmu-mir-1291, mmu-mir-6954, mmu-mir-6992,
mmu-mir-6976, mmu-mir-6958, mmu-mir-1904, mmu-mir-7b, mmu-mir-107, mmu-mir-6359, mmu-mir-7227, mmu-mir-6374, mmu-mir-695, mmu-mir-7002, mmu-mir-6917, mmu-mir-1981, mmu-mir-7037, mmu-mir-7231, mmu-mir-719, mmu-mir-8119, mmu-mir-713, mmu-mir-101a, mmu-mir-193a, mmu-mir-5135, mmu-mir-5131, mmu-mir-191, mmu-mir-301a, mmu-mir-3084-2, mmu-mir-6943,
mmu-mir-8107, mmu-mir-6970, mmu-mir-1970b, mmu-mir-7665, mmu-mir-7038, mmu-mir-491, mmu-mir-7219, mmu-mir-704, mmu-let-7i, mmu-mir-12202, mmu-mir-5123, mmu-mir-6924, mmu-mir-3473c, mmu-mir-27b, mmu-mir-1893, mmu-mir-8098, mmu-mir-6947, mmu-mir-5130, mmu-mir-331, mmu-mir-6971, mmu-mir-5116, mmu-mir-8100, mmu-mir-1931, mmu-mir-7035, mmu-mir-6391,
mmu-mir-3473f, mmu-mir-7069, mmu-mir-1190, mmu-mir-5100, mmu-mir-103-2, mmu-mir-8112, mmu-mir-6897, mmu-mir-681, mmu-mir-6236, mmu-mir-6905, mmu-mir-126a, mmu-mir-32, mmu-mir-345, mmu-mir-3084-1, mmu-let-7g, mmu-mir-7009, mmu-mir-1843a, mmu-mir-8116, mmu-mir-7650, mmu-mir-320, mmu-mir-486b, mmu-mir-7012, mmu-mir-7036b, mmu-mir-1306, mmu-mir-5122,
mmu-mir-5623, mmu-mir-5136, mmu-mir-6945, mmu-mir-6907, mmu-mir-7064, mmu-mir-6922, mmu-mir-3473d, mmu-mir-7001, mmu-mir-1967
